# mixl1

Organism: Homo sapiens
Source: Harmonizome dataset GeneRIF Biological Term Annotations
Set type: biological term
Association: gene-biological term associations from literature-supported statements describing functions of genes
Measurement: association by literature curation

Genes (7):
- FOXH1 (forkhead box H1)
- MIXL1 (Mix paired-like homeobox)
- NODAL (nodal growth differentiation factor)
- TBX1 (T-box transcription factor 1)
- TBXT (T-box transcription factor T)
- TGFB1 (transforming growth factor beta 1)
- TRIM33 (tripartite motif containing 33)
